PMC7481435-Table 1.XLSX-The Uniformly Up-Regulated DEGs-Gene
Homo sapiens, Enrichr library Rummagene signatures

Study: PMC7481435
Set type: gene sets mined from supplementary tables of open-access papers
Resource: https://rummagene.com/

Labelled up (58):
DMTF1 EEF1B2 SLC7A4 GGPS1 OSBPL1A MEP1A CLK4 OXSM HSPA14 TBC1D4 PTPRR P2RY14 MAP1LC3B RARS1 ADA BACH1 ITGB3BP DAP3 SKAP2 TTC13 KARS1 ALG11 DGUOK TMEM50B MYLIP
CDK5RAP3 IRAG2 SF3B1 MAP1LC3B2 CETN3 WDR5B CDK5RAP1 COQ7 POGLUT1 UTP14A PDCD10 UTP14C GLT8D1 CENPN ARHGEF6 CACNA2D3 EIF4A3 USP9X RESF1 PPWD1 MPHOSPH10 BUD23 ANAPC5 APOLD1 ARL4C
CCT7 DDX47 HBP1 TBP NUP88 IRF8 CASC3 RAB8B
